ABpraaapaav
Caenorhabditis elegans, Alliance of Genome Resources curated wild-type expression

embryonic cell

Identifier: WBbt:0005974
Parent terms: is a apoptotic cell; is a embryonic cell

Genes expressed here (4):
- egl-18 (Putative transcription factor egl-18): (Nematoda Life Stage, in situ reporter) PMID:11532911
- elt-6 (Transcription factor elt-6): (Nematoda Life Stage, in situ reporter) PMID:11532911
- hlh-4 (Helix-loop-helix protein 4): (bean embryo Ce, in situ reporter) PMID:29672507
- ten-1 (EGF-like domain-containing protein;Teneurin-1;Tox-GHH domain-containing protein): (Nematoda Life Stage, in situ reporter) PMID:15936327
